Regulator: NEUROD1 (neuronal differentiation 1)
Species: Homo sapiens
Database: RegNetwork

Targets (14):
CALM1, CALM2, CALM3, EP300, GCK, HAP1, IAPP, INS, MAFA, NEUROD1, PDX1, PITX1, RREB1, TCF4
